Organism: Homo sapiens
Source: Harmonizome dataset HMDB Metabolites of Enzymes
Set type: metabolite
Association: protein-metabolite associations by manual literature curation
Measurement: association by literature curation

Genes (34):
- APOA1 (apolipoprotein A1)
- APOA4 (apolipoprotein A4)
- APOA5 (apolipoprotein A5)
- APOB (apolipoprotein B)
- APOC3 (apolipoprotein C3)
- APOE (apolipoprotein E)
- CD36 (CD36 molecule (CD36 blood group))
- CEL (carboxyl ester lipase)
- CES1 (carboxylesterase 1)
- CETP (cholesteryl ester transfer protein)
- CPT1A (carnitine palmitoyltransferase 1A)
- CPT1B (carnitine palmitoyltransferase 1B)
- CPT2 (carnitine palmitoyltransferase 2)
- DGAT1 (diacylglycerol O-acyltransferase 1)
- DGAT2 (diacylglycerol O-acyltransferase 2)
- LIPA (lipase A, lysosomal acid type)
- LIPC (lipase C, hepatic type)
- LIPE (lipase E, hormone sensitive type)
- LIPF (lipase F, gastric type)
- LIPG (lipase G, endothelial type)
- LPL (lipoprotein lipase)
- MGLL (monoglyceride lipase)
- MOGAT1 (monoacylglycerol O-acyltransferase 1)
- MOGAT2 (monoacylglycerol O-acyltransferase 2)
- MOGAT3 (monoacylglycerol O-acyltransferase 3)
- MTTP (microsomal triglyceride transfer protein)
- P4HB (prolyl 4-hydroxylase subunit beta)
- PLB1 (phospholipase B1)
- PNLIP (pancreatic lipase)
- PNLIPRP1 (pancreatic lipase related protein 1)
- PNLIPRP2 (pancreatic lipase related protein 2 (gene/pseudogene))
- PNPLA3 (patatin like domain 3, 1-acylglycerol-3-phosphate O-acyltransferase)
- PNPLA4 (patatin like domain 4, phospholipase and triacylglycerol lipase)
- SLC27A1 (solute carrier family 27 member 1)

Gene set: TG(16:0/18:1(11Z)/20:4(8Z,11Z,14Z,17Z))
Link: http://www.hmdb.ca/metabolites/HMDB44104
